GO term: fat cell differentiation
Species: Sus scrofa
Database: Gene Ontology annotations
Description: The process in which a relatively unspecialized cell acquires specialized features of an adipocyte, an animal connective tissue cell specialized for the synthesis and storage of fat.
Identifier: GO:0045444
Synonyms: adipocyte cell differentiation; adipocyte differentiation; adipose cell differentiation
Parent terms: is a cell differentiation
Child terms with annotated genes: white fat cell differentiation (6); brown fat cell differentiation (8); beige fat cell differentiation (1)
Aspect: biological process
Evidence codes: IBA biological aspect of ancestor; IEA electronic annotation; ISS sequence or structural similarity

Genes annotated directly (6):
- RETN (resistin): involved in, IBA
- PSMB8 (proteasome 20S subunit beta 8): involved in, IEA; ISS
- INHBB (inhibin subunit beta B): involved in, IEA; ISS
- FITM2 (fat storage inducing transmembrane protein 2): involved in, IEA; ISS
- TMEM120A (transmembrane protein 120A): involved in, IBA; IEA
- FITM1 (fat storage inducing transmembrane protein 1): involved in, IBA; IEA

Genes annotated directly: involved in, IEA (28):
- EGR2 (early growth response 2)
- SDF4 (stromal cell derived factor 4)
- TLE3 (TLE family member 3, transcriptional corepressor)
- STEAP4 (STEAP4 metalloreductase)
- ADIG (adipogenin)
- TRIM32 (tripartite motif containing 32)
- TCF7L2 (transcription factor 7 like 2)
- TFAP2B (transcription factor AP-2 beta)
- EP300 (E1A binding protein p300)
- ZBTB7A (zinc finger and BTB domain containing 7A)
- GDF10 (growth differentiation factor 10)
- OSBPL8 (oxysterol binding protein like 8)
- OSBPL11 (oxysterol binding protein like 11)
- BBS9 (Bardet-Biedl syndrome 9)
- ARL6 (ADP ribosylation factor like GTPase 6)
- ATF5 (activating transcription factor 5)
- ALOXE3 (arachidonate lipoxygenase 3)
- SMAD6 (SMAD family member 6)
- NR4A2 (nuclear receptor subfamily 4 group A member 2)
- HMGA2 (high mobility group AT-hook 2)
- ZFPM2 (zinc finger protein, FOG family member 2)
- BBS1 (Bardet-Biedl syndrome 1)
- GLIS1 (GLIS family zinc finger 1)
- CLIP3 (CAP-Gly domain containing linker protein 3)
- PIAS1 (protein inhibitor of activated STAT 1)
- CIDEA (cell death inducing DFFA like effector a)
- MKKS (MKKS centrosomal shuttling protein)
- CNTN2 (contactin 2)

Further genes annotated to more specific terms (10):
- ATF2 (activating transcription factor 2)
- BCAT2 (branched chain amino acid transaminase 2)
- NPR2 (natriuretic peptide receptor 2)
- PPARG (peroxisome proliferator activated receptor gamma)
- PTGS2 (prostaglandin-endoperoxide synthase 2)
- SACK1A (scaffolding CK1 anchoring protein A)
- SLC39A13 (solute carrier family 39 member 13)
- YTHDC1 (YTH N6-methyladenosine RNA binding protein C1)
- ZNF423 (zinc finger protein 423)
- ZNF516 (zinc finger protein 516)
